Organism: Homo sapiens
Source: Harmonizome dataset DisGeNET Gene-Disease Associations
Set type: disease
Association: gene-disease associations curated from genetic association studies
Measurement: genetic association by data aggregation from genome-wide association and other genetic association studies

Genes (26):
ACD, BAP1, BRCA2, CDK2, CDK4, CDKN2A, CDKN2B, CHRM1, HPRT1, HRAS, IFNA1, IFNA13, IFNA17, IFNA2, MC1R, MGMT, MITF, MYCL, NPPA, POT1, PTH, TERF2IP, TERT, TP53, TYR,
XPA

Gene list: Familial Atypical Mole Melanoma Syndrome
Link: https://www.disgenet.org/browser/0/1/0/C2314896
